Gene list: p4ha1
Species: Homo sapiens
Database: Harmonizome dataset GeneRIF Biological Term Annotations
Description: prolyl 4-hydroxylase, alpha polypeptide I. This gene encodes a component of prolyl 4-hydroxylase, a key enzyme in collagen synthesis composed of two identical alpha subunits and two beta subunits. The encoded protein is one of several different types of alpha subunits and provides the major part of the catalytic site of the active enzyme. In collagen and related proteins, prolyl 4-hydroxylase catalyzes the formation of 4-hydroxyproline that is essential to the proper three-dimensional folding of newly synthesized procollagen chains. Alternatively spliced transcript variants encoding different isoforms have been described. [provided by RefSeq, Jul 2008] (NCBI Entrez Gene Database, 5033)
Set type: biological term
Association: gene-biological term associations from literature-supported statements describing functions of genes
Measurement: association by literature curation

Genes (5):
- HIF1A (hypoxia inducible factor 1 subunit alpha)
- MIR122 (microRNA 122)
- P4HA1 (prolyl 4-hydroxylase subunit alpha 1)
- P4HA2 (prolyl 4-hydroxylase subunit alpha 2)
- PLOD2 (procollagen-lysine,2-oxoglutarate 5-dioxygenase 2)
